Organism: Rattus norvegicus
Source: miEAA, GO Annotations indirect mature

microRNAs (2):
rno-let-7a-5p, rno-miR-18a-5p

microRNA set: Myc-Max complex (GO:0071943)
